# ELP3

Organism: Homo sapiens
Source: miEAA, NPInter mature

microRNAs (11):
hsa-miR-145-3p, hsa-miR-1827, hsa-miR-193b-3p, hsa-miR-342-3p, hsa-miR-505-3p, hsa-miR-513a-3p, hsa-miR-515-3p, hsa-miR-519e-3p, hsa-miR-548a-5p, hsa-miR-548i, hsa-miR-583
